rhabdoid tumor predisposition syndrome 1
Rattus norvegicus, Rat Genome Database disease ontology annotations

A rhabdoid tumor predisposition syndrome that has material basis in heterozygous germline mutation in the SMARCB1 gene on chromosome 22q11.

Identifier: DOID:0070618
Synonyms: Brain Tumor, Posterior Fossa, of Infancy, Familial; RTPS1
Parent terms: is a rhabdoid tumor predisposition syndrome
Evidence codes: ISO sequence orthology

Genes annotated directly (1):
- Smarcb1 (SWI/SNF related BAF chromatin remodeling complex subunit B1): ISO from CTD; ISO from ClinVar PMID:10521299 | susceptibility, ISO from OMIM
